FAD-AMP lyase (cyclizing) activity
Xenopus tropicalis, Gene Ontology annotations

Catalysis of the reaction: FAD = AMP + H+ + riboflavin cyclic-4',5'-phosphate.

Identifier: GO:0034012
Parent terms: is a cyclase activity; is a phosphorus-oxygen lyase activity
Aspect: molecular function
Evidence codes: IEA electronic annotation

Genes annotated directly (1):
- tkfc (triokinase/FMN cyclase): enables, IEA
